multiple sclerosis upregulated
Homo sapiens, miEAA, Published Diseases mature

microRNAs (106):
- hsa-miR-1914-3p
- hsa-miR-454-3p
- hsa-miR-92b-5p
- hsa-miR-93-5p
- hsa-miR-943
- hsa-let-7d-5p
- hsa-miR-34a-5p
- hsa-miR-223-3p
- hsa-miR-615-5p
- hsa-miR-15a-3p
- hsa-miR-18a-3p
- hsa-miR-146a-5p
- hsa-miR-142-3p
- hsa-miR-145-5p
- hsa-miR-148a-5p
- hsa-miR-633
- hsa-miR-18b-5p
- hsa-miR-29c-3p
- hsa-miR-181a-5p
- hsa-miR-26b-5p
- hsa-miR-421
- hsa-miR-662
- hsa-miR-133a-3p
- hsa-miR-1287-5p
- hsa-miR-150-5p
- hsa-miR-627-5p
- hsa-let-7e-5p
- hsa-miR-589-5p
- hsa-miR-16-1-3p
- hsa-miR-199a-5p
- hsa-miR-130a-3p
- hsa-let-7f-5p
- hsa-miR-942-5p
- hsa-miR-101-5p
- hsa-miR-30e-5p
- hsa-miR-10b-3p
- hsa-miR-130b-5p
- hsa-miR-582-3p
- hsa-miR-96-5p
- hsa-miR-193a-3p
- hsa-miR-1228-5p
- hsa-miR-221-3p
- hsa-miR-1275
- hsa-miR-624-5p
- hsa-miR-1303
- hsa-miR-665
- hsa-miR-512-5p
- hsa-miR-744-3p
- hsa-miR-200a-5p
- hsa-miR-496
- hsa-miR-30e-3p
- hsa-miR-572
- hsa-miR-659-3p
- hsa-miR-675-5p
- hsa-miR-106a-5p
- hsa-let-7i-5p
- hsa-miR-186-5p
- hsa-miR-30d-3p
- hsa-miR-142-5p
- hsa-miR-484
- hsa-miR-938
- hsa-miR-663a
- hsa-miR-92a-3p
- hsa-miR-513a-3p
- hsa-miR-140-5p
- hsa-miR-491-5p
- hsa-miR-625-5p
- hsa-miR-877-5p
- hsa-miR-193b-3p
- hsa-miR-501-5p
- hsa-miR-22-5p
- hsa-miR-1226-3p
- hsa-let-7b-5p
- hsa-miR-518e-5p
- hsa-miR-365a-3p
- hsa-miR-1207-5p
- hsa-miR-1225-5p
- hsa-miR-422a
- hsa-miR-30a-5p
- hsa-let-7c-5p
- hsa-miR-29b-2-5p
- hsa-miR-30d-5p
- hsa-miR-378a-3p
- hsa-let-7g-5p
- hsa-miR-589-3p
- hsa-miR-126-5p
- hsa-miR-1469
- hsa-miR-146a-3p
- hsa-miR-885-3p
- hsa-miR-328-3p
- hsa-miR-1908-5p
- hsa-miR-7-5p
- hsa-miR-518c-5p
- hsa-miR-939-5p
- hsa-miR-451a
- hsa-miR-658
- hsa-miR-98-5p
- hsa-miR-331-3p
- hsa-miR-892a
- hsa-miR-664a-3p
- hsa-miR-636
- hsa-miR-629-5p
- hsa-miR-643
- hsa-miR-619-3p
- hsa-miR-130a-5p
- hsa-miR-518b
